SMAD1 18555785 ChIP-Seq MESCs Mouse
Mus musculus, Enrichr library ChEA 2022

Study: PMID:18555785
Set type: target genes near binding peaks of a transcription factor in ChIP experiments
Resource: https://maayanlab.cloud/chea3/

Genes (436):
A3galt2, Acp6, Acsl1, Actr2, Adam23, Adamts14, Adipoq, Adnp, Adrb3, Aebp2, Agtrap, Aldh1b1, Alg6, Alkbh4, Ankfn1, Ankrd35, Ankrd6, Anp32a, Ap3s1, Hap1, Apln, Apoc1, Apoe, Arhgef18, Arhgef2,
Arl15, Arpp19, Arrdc2, Arsa, Ascc1, Aspscr1, Atg4c, Atp11b, Atp1b1, Atp9a, B3gnt2, B3gnt7, Bach1, Barx2, Bax, Bbs1, Bcas2, Bclaf1, Bfsp2, Btbd9, Btn2a2, Hpca, Casq2, Cbfa2t2, Cc2d1a,
Ccdc102a, Ccdc124, Ccdc87, Ccnt2, Cd2bp2, Cd300e, Cd38, Cd68, Cdc25c, Cdc42ep3, Cdkn1b, Cdsn, Cdt1, Cel, Cenpl, Cgnl1, Chd1, Chek2, Chic2, Chka, Chkb, Ckap4, Clcn6, Cldn1, Cldn3,
Cldn4, Cobl, Col14a1, Cox8a, Cripto, Crmp1, Csad, Csnk1e, Cspg5, Csrp1, Ctrl, Dapk3, Dcun1d3, Ddc, Ddit4, Dgke, Hrh2, Dido1, Dlc1, Dmtn, Dnmt1, Dock7, Dok4, Drc5, Dse,
Duoxa1, E2f2, Eef1b2, Eef2, Efhd1, Efnb3, Egr1, Ehf, Eif4a1, Eif4a2, Eif4ebp1, Elavl4, Enc1, Endog, Enpp3, Ep400, Eps8, Esrrb, F13b, F2r, F2rl1, F2rl2, Fblim1, Fbxl8, Fbxo15,
Fbxo5, Fgf17, Fgfr2, Fhod1, Fkbp10, Fkbp4, Fnbp1, Frem2, Fscn1, Fubp3, Fxyd6, G3bp2, Gadd45g, Galk1, Gan, Gata1, Gcsh, Gemin7, Gja1, Gli2, Glod5, Gls2, Glud1, Gmeb2, Gnas,
Got1l1, Gpa33, Gpr19, Gpx4, Grhl3, Grm4, Gsn, Gtf2i, Gtf3c3, Gtf3c5, Has2, Hexb, Hoxb13, Hpgd, Hs6st1, Hsf4, Hsp90aa1, Hsp90ab1, Htr5a, Icam1, Icam4, Icam5, Ifitm1, Ifitm2, Ifitm5,
Ifnar2, Il17rb, Il6st, Immp2l, Ina, Rif1, Insm1, Itfg2, Itga9, Itpka, Jam2, Jarid2, Khdrbs1, Kif21a, Kif5b, Kifc3, Kit, Klc4, Klf13, Klf2, Klf9, Klhdc3, Krtap13-1, Lbh, Lcat,
Lef1, Lemd1, Lep, Lifr, Lime1, Lrp10, Lrrc2, Lrrc34, Lrrc52, Lrrn2, Lyrm1, Mafg, Map4k4, Mapk9, Mb, Mbd3, Mbtps2, Mcl1, Mcm3, Mea1, Meox1, Mical1, Mip, Mkrn1, Mllt6,
Mmp20, Mmp9, Mnat1, Mnd1, Morc1, Mpdu1, Mreg, Mrpl39, Mrpl47, Mrpl51, Mrpl9, Ms4a1, Msh6, Mtdh, Mthfd1l, Mtmr12, Mybl2, Mycn, Myl6b, Ncor1, Ndufaf1, Nfkbia, Nkx6-1, Nms, Nodal,
Nol3, Nono, Tec, Nr5a2, Ntn1, Nucks1, Nudt4, Nxph3, Oaz3, Id3, Osbpl10, Otx2, Pak4, Paqr7, Paqr8, Pawr, Paxip1, Pcyt2, Pdgfc, Pecam1, Pex6, Phc1, Phf21a, Phox2b, Pias3,
Pigb, Pigz, Pik3r5, Pitpnm3, Plekhg4, Plekhg6, Plscr1, Pml, Pon2, Porcn, Pou4f2, Pou5f1, Ppia, Ppm1f, Ppp1r11, Ppp2r2d, Ppp6c, Pkd2, Prom1, Prss16, Psen1, Psmb10, Psmb3, Psmd12, Psors1c2,
Ptch1, Ptch2, Ptcra, Ptma, Pus1, Pycr1, Rab14, Rab25, Rab6b, Rapgef1, Rbbp5, Rbm14, Rbpj, Rcc1, Rcor2, Reep3, Rel, Rhof, Ric8b, Rmnd5b, Rnf166, Rock2, Rpgrip1, Rpl41, Rpl7l1,
Rps6kc1, Rragd, Rrn3, Runx1t1, Ruvbl2, Sall4, Samd7, Schip1, Scn5a, Scyl1, Senp3, Setd1b, Spp1, Shank3, She, Sirt7, Six1, Slain2, Slc12a4, Slc15a1, Slc17a2, Slc20a1, Slc25a16, Slc25a4, Slc25a45,
Slc25a5, Slc2a1, Slc2a3, Slc31a2, Sat2, Slc39a14, Slc41a3, Slc7a7, Slc9a9, Smad6, Smad7, Socs3, Sox2, Spag6, Spata4, Spats1, Spc24, Spen, Srl, Ssr2, Stmn1, Sulf2, Syncrip, Syt9, Taf5,
Tbc1d13, Tbc1d25, Tbx3, Tcea1, Tcf3, Tcp11l2, Tead1, Thbs2, Thtpa, Tigd2, Tmeff1, Tmem108, Tmem131, Tmem154, Tmem37, Tmem81, Tnfsfm13, Tomm40, Top3b, Tpd52, Trh, Trim28, Trim38, Trim47, Trim60,
Trim71, Trip12, Tsc1, Tspan14, Tspyl1, Tuba1a, Tuba1c, Tubb2a, Twf2, Txnip, Ubb, Ube2z, Ulk1, Unc13d, Unk, Upp1, Utf1, Vpreb1a, Wasf2, Xpnpep2, Xrcc1, Zbed4, Zbtb37, Zbtb45, Zc3h11a,
Zdhhc12, Zdhhc18, Zfhx2, Zfp1, Zfp36l1, Zfp37, Zfp57, Zgpat, Zic3, Zmat5, Zmiz2
